microRNA set: GO0032434 regulation of proteasomal ubiquitin dependent protein catabolic process
Species: Mus musculus
Database: miEAA, miRWalk GO mature

microRNAs (1):
- mmu-miR-758-3p
